# regulation of interleukin-12 production

Organism: Bos taurus
Source: Gene Ontology annotations
Aspect: biological process
Evidence codes: IEA electronic annotation

Any process that modulates the frequency, rate, or extent of interleukin-12 production.

Genes annotated directly (1):
- CD47 (CD47 molecule): involved in, IEA

Further genes annotated to more specific terms (20):
- AGER (advanced glycosylation end-product specific receptor)
- ARRB2 (arrestin beta 2)
- C1QBP (complement C1q binding protein)
- CLEC7A (C-type lectin domain containing 7A)
- CMKLR1 (chemerin chemokine-like receptor 1)
- IFNG (interferon gamma)
- IL12B (interleukin 12B)
- IL23A (interleukin 23 subunit alpha)
- IL23R (interleukin 23 receptor)
- IRAK3 (interleukin 1 receptor associated kinase 3)
- IRF5 (interferon regulatory factor 5)
- LAPTM5 (lysosomal protein transmembrane 5)
- LEP (leptin)
- MAPK11 (mitogen-activated protein kinase 11)
- PLCG2 (phospholipase C gamma 2)
- SYK (spleen associated tyrosine kinase)
- THBS1 (thrombospondin 1)
- TIGIT (T cell immunoreceptor with Ig and ITIM domains)
- TLR3 (toll like receptor 3)
- TLR9 (toll like receptor 9)

Identifier: GO:0032655
Synonyms: regulation of IL-12 production
Parent terms: is a regulation of cytokine production
Regulates: regulates interleukin-12 production
Child terms with annotated genes: negative regulation of interleukin-12 production (6); positive regulation of interleukin-12 production (14)
